Organism: Homo sapiens
Source: Harmonizome dataset PFOCR Pathway Figure Associations 2024
Set type: pathway
Association: protein-pathway associations extracted from figures in published literature
Measurement: association by literature curation

Genes (14):
- EGFR (epidermal growth factor receptor)
- EGR1 (early growth response 1)
- EGR2 (early growth response 2)
- FOS (Fos proto-oncogene, AP-1 transcription factor subunit)
- FOSB (FosB proto-oncogene, AP-1 transcription factor subunit)
- IL1A (interleukin 1 alpha)
- IL1B (interleukin 1 beta)
- IL33R (interleukin 33 receptor)
- JUN (Jun proto-oncogene, AP-1 transcription factor subunit)
- NR4A1 (nuclear receptor subfamily 4 group A member 1)
- NR4A2 (nuclear receptor subfamily 4 group A member 2)
- PTGS2 (prostaglandin-endoperoxide synthase 2)
- VEGFA (vascular endothelial growth factor A)
- VEGFC (vascular endothelial growth factor C)

Gene set: PMC2868837__F3
Major gene products affected by virulent infection (Pathway Figure Optical Character Recognition, )
Study: PMC2868837
Link: https://pfocr.wikipathways.org/figures/PMC2868837__F3.html
